Organism: Homo sapiens
Source: ChEA3 tissue library, all tissues
Content: genes co-expressed with the factor in samples of this tissue

Co-expressed genes (300):
PRAMEF15, CTB-25J19.1, HNRNPCL2, ZSCAN5B, LEUTX, PRAMEF9, PRAMEF25, PRAMEF11, PRAMEF6, PRAMEF4, TPRX1, KHDC1P1, MBD3L3, PRAMEF27, PRAMEF19, PRAMEF5, PRAMEF14, DUXA, ZSCAN4, ZNF679, MBD3L2, RP11-88I21.1, PRAMEF22, PRAMEF18, RP11-554D14.4,
HNRNPCL3, PRAMEF17, HNRNPCL1, PRAMEF20, ZNF735, FOXR1, KHDC1L, ZNF280A, TRIM53BP, HNRNPCL4, KHDC3L, PRSS58, BRDT, RP11-321E2.13, FAM151A, RP11-432M8.17, PRAMEF12, RP11-265D19.6, C1DP4, MAJIN, PRAMEF1, RFPL4A, DPPA5, ARGFX, RFPL1,
ZNF723, IL17B, ZIM3, PABPN1L, TRIM53AP, CCNE1, SPMIP9, RP11-1217F2.22, C1DP2, HDGFL1, AC005682.6, BIK, PKD1L3, TRIM60, ZNF296, ZNF728, SPMAP2, KHDC1, SSU72L2, ACTL8, SSU72L5, GIP, CCNA1, ZNF479, AC009060.1,
TRIM43B, H1-7, TAS1R1, ATP1B3P1, OXT, DPPA3, RP11-257K9.8, RP11-432M8.11, TRIM43CP, RP11-366M4.19, OOEP, ZP4, ALPG, NANOGNB, DPRX, PDCL3, DPPA2, LYPD4, SIAH1, GINS3, TRIM75, RP11-561N12.2, AC073333.1, MSRA, HTR3C,
RFPL2, SSU72L4, OR8G5, DPPA3P2, AC004813.1, CFAP58, TRIM61, FMR1NB, TMEM92, LRRC38, NLRP13, RPL10L, ALLC, FIGLA, ATP5PBP7, AURKC, SOX15, GDF9, NLRP4, RPL7AP28, SERTAD1, ZNF280B, HIPK4, AC008810.1, AL135745.1,
TLE6, NAA11, ZNF716, DMRTB1, AC026248.1, OR8G3, CTD-2266L18.1, ZP2, SERTAD3, SSX4, SSX4B, AL136097.1, STXBP5, CNBD1, FAM9A, RFPL4AL1, MAGEB3, RPL39P40, COX4I2, SLC6A5, RHEBL1, PLPP2, EOLA2, H1-1, SSX2,
FRAT2, TRIM43, RGS9, RBMY1A1, CXorf49, CXorf49B, RIIAD1, NRBF2, TSKS, TTC9C, ELOBP2, EIF1AD, MFSD2A, C2CD3, ARL4D, TRIM51BP, PCP4L1, TOM1L1, FTLP14, MFAP1, TUBB8P8, DNMT1, TOR1B, RP11-748H22.1, ZSCAN5A,
ZNF534, CCDC116, H1-8, TRIML2, TCF24, RP11-544M22.13, FAM90A12, TAF13, TRIM49, SAXO1, IGHVII-44-2, AL590235.1, RP11-402P6.13, ELL2, CACNA1F, RP11-402P6.12, GABPB2, ZNF705A, RP11-24M17.3, ZP1, SAP18, NPFFR1, GPATCH3, CGRRF1, YRDC,
TIMM8A, TEX19, SNAPC2, AC109486.1, PARL, AC007041.2, ZNF705EP, TOX2, ZNHIT3, CABYR, FOXI3, RP11-252I14.2, H2AC1, AF111168.1, LHB, OOSP2, RPSAP3, RP11-102M11.1, ZNF729, RNF125, GTF2A1L, TUBB8P11, IQCJ, CTD-3131K8.1, TMEM239,
DBR1, METTL21A, POLR1G, HHLA2, MED26, GPHA2, BZW1P2, C4orf51, SSU72L6, C1orf53, VCX, MAD2L1BP, ATG14, THAP11, RHOXF2B, YPEL2, ING2, C9orf85, TUBB8P6, CFAP92, PSMD9, INO80C, RSPH10B, KDF1, POLR3K,
IQCF3, KRTAP5-7, CTD-2540L5.9, AC010091.1, MEIOSIN, RPL23AP87, MCF2L2, TPRXL, CNNM2, HNRNPA1P8, CLLU1, TUBBP5, GSC, NKIRAS1, DCDC2, HES2, ANKRD20A11P, AP4M1, SLC35E4, CHRNB3, C19orf53, TFIP11, COX7B2, PLIN5, MEIKIN,
MYO1H, TCF23, SDCCAG8, ZMAT5, CATSPERB, OLA1P3, ATP1A4, GATA6, AC156455.2, OPRD1, GTF2A2, RP11-347H15.5, U2AF1L4, ZNF850, CENPA, NOL9, C1orf146, TBC1D19, FAM153CP, PDCD2L, ZNF486, MKRN4P, TOPORS, RP11-638I8.1, VCX3B

Transcription factor: KLF17 (KLF transcription factor 17)
